Disease: Legg-Calve-Perthes disease
Species: Danio rerio
Database: Alliance of Genome Resources disease annotations
Description: An osteochondrosis that results in death and fracture located in hip joint.
Identifier: DOID:14415
Synonyms: Calve - Perthes' disease; coxa plana; juvenile osteochond-hip/pelvis; juvenile osteochondrosis of hip and/or pelvis; juvenile osteochondrosis of hip and pelvis; LCP
Parent terms: is a osteochondrosis; is a Femur Head Necrosis
Evidence codes: IEA electronic annotation

Associated genes (2):
- col2a1b (collagen, type II, alpha 1b): implicated via orthology, IEA based on COL2A1 (Hsa)
- col2a1a (collagen, type II, alpha 1a): implicated via orthology, IEA based on COL2A1 (Hsa)
